# Mammary_epithelial_cell_line

Organism: Homo sapiens
Source: Enrichr library Jensen TISSUES
Set type: genes or proteins expressed in a tissue or cell type
Resource: http://tissues.jensenlab.org/

Genes (10):
- SMAD2 (SMAD family member 2)
- CRIPTO (cripto, EGF-CFC family member)
- TGFB1 (transforming growth factor beta 1)
- STAT5B (signal transducer and activator of transcription 5B)
- WNT1 (Wnt family member 1)
- CSN2 (casein beta)
- PRL (prolactin)
- INS (insulin)
- CDH1 (cadherin 1)
- STAT5A (signal transducer and activator of transcription 5A)
